Disease: familial adenomatous polyposis 4
Species: Rattus norvegicus
Database: Rat Genome Database disease ontology annotations
Description: A familial adenomatous polyposis characterized by the development of multiple colonic adenomas in adulthood, often with progression to colorectal cancer and that has material basis in compound heterozygous mutation in the MSH3 gene on chromosome 5q11.
Identifier: DOID:0080412
Synonyms: FAP4; MSH3-RELATED ATTENUATED FAMILIAL ADENOMATOUS POLYPOSIS
Parent terms: is a familial adenomatous polyposis; is a autosomal recessive disease
Evidence codes: ISO sequence orthology

Genes annotated directly (1):
- Msh3 (mutS homolog 3): ISO from OMIM; ISO from ClinVar PMID:11470537
